Gene list: PMC8990169-Table1.XLSX-summary-Downregulated Genes Overlapping Between CUGexp Cells Our Data And DM1 Myoblasts Todorow Et Al DMPK
Species: Homo sapiens
Database: Enrichr library Rummagene kinases
Study: PMC8990169
Set type: gene sets mined from supplementary tables of open-access papers
Resource: https://rummagene.com/

Genes (12):
- MAPK13 (mitogen-activated protein kinase 13)
- MCTP1 (multiple C2 and transmembrane domain containing 1)
- SALL1 (spalt like transcription factor 1)
- DCN (decorin)
- LPAR1 (lysophosphatidic acid receptor 1)
- SOD2 (superoxide dismutase 2)
- CD55 (CD55 molecule (Cromer blood group))
- QPCT (glutaminyl-peptide cyclotransferase)
- QPRT (quinolinate phosphoribosyltransferase)
- GSTM1 (glutathione S-transferase mu 1)
- HMOX1 (heme oxygenase 1)
- GSTM5 (glutathione S-transferase mu 5)
